Organism: Schizosaccharomyces pombe
Source: PomBase single-locus phenotype annotations

Genes whose perturbation gives this phenotype (5):
- alp7 (kinetochore-associated protein Alp7): alp7-LA6 (amino_acid_mutation, Not assayed or wild type, microscopy) PMID:25472718
- bgs1 (primary septum and spore wall linear 1,3-beta-glucan synthase catalytic subunit Bgs1): cps1-N12 (unknown, Not assayed or wild type, microscopy) PMID:10503548
- mal2 (kinetochore protein mal2): mal2-1 (amino_acid_mutation, Not assayed or wild type, microscopy) PMID:8887647
- pom2 (DYRK family protein kinase Pom2): pom2delta (deletion, microscopy) PMID:22174761
- spg1 (GTPase Spg1): spg1delta (deletion, microscopy) PMID:9203579

Phenotype: normal mitotic spindle microtubules
A physical cellular phenotype observed in the vegetative growth phase of the life cycle in which the number, structure, and orientation of microtubules in the mitotic spindle are normal (i.e. indistinguishable from wild type).
Identifier: FYPO:0001905
Synonyms: normal mitotic spindle microtubules during vegetative growth
Parent terms: is a normal subcellular component during vegetative growth; part of normal mitotic spindle
